Organism: Mus musculus
Source: miEAA, miRTarBase mature

microRNAs (1):
- mmu-miR-124-3p

microRNA set: Icam1
